Purkinje cell, Lobule VI
Mus musculus, CellMarker 2.0

Cell Ontology: CL:0000121
Papers: A transcriptomic atlas of mouse cerebellar cortex comprehensively defines cell types. Nature 2021 (PMID 34616064)
Tissue: Lobule VI
Condition: normal

Marker genes (1):
- Gpr176 (G protein-coupled receptor 176): experiment (PMID 34616064)
